Disease: Van Esch-O'Driscoll syndrome
Species: Danio rerio
Database: Alliance of Genome Resources disease annotations
Description: A syndromic X-linked intellectual disability characterized by variable degrees of intellectual disability, moderate to severe short stature, microcephaly, hypogonadism, and variable congenital malformations that has material basis in hemizygous mutation in the POLA1 gene on chromosome Xp22.1-p21.3.
Identifier: DOID:0111840
Synonyms: MENTAL RETARDATION, X-LINKED, SYNDROMIC, VAN ESCH-O'DRISCOLL TYPE; MRXSVEOD; VEODS; X-LINKED INTELLECTUAL DISABILITY, VAN ESCH TYPE
Parent terms: is a syndromic X-linked intellectual disability; is a X-linked recessive disease
Evidence codes: IEA electronic annotation

Associated genes (1):
- pola1 (polymerase (DNA directed), alpha 1): implicated via orthology, IEA based on POLA1 (Hsa)
